Organism: Homo sapiens
Source: miEAA, NPInter mature

microRNAs (18):
- hsa-miR-125a-3p
- hsa-miR-125b-5p
- hsa-miR-136-3p
- hsa-miR-155-3p
- hsa-miR-185-3p
- hsa-miR-20b-3p
- hsa-miR-21-3p
- hsa-miR-224-5p
- hsa-miR-302d-3p
- hsa-miR-371a-3p
- hsa-miR-4306
- hsa-miR-4319
- hsa-miR-452-3p
- hsa-miR-4644
- hsa-miR-4676-3p
- hsa-miR-668-3p
- hsa-miR-892c-3p
- hsa-miR-93-3p

microRNA set: NONHSAG048876
